GO term: negative regulation of autophagic cell death
Species: Mus musculus
Database: Gene Ontology annotations
Description: Any process that stops, prevents or reduces the frequency, rate or extent of autophagic cell death.
Identifier: GO:1904093
Synonyms: down regulation of autophagic cell death; down regulation of programmed cell death by macroautophagy; down-regulation of autophagic cell death; down-regulation of programmed cell death by macroautophagy; downregulation of autophagic cell death; downregulation of programmed cell death by macroautophagy
Parent terms: is a negative regulation of programmed cell death; is a regulation of autophagic cell death
Regulates: negatively regulates autophagic cell death
Aspect: biological process
Evidence codes: IEA electronic annotation; IGI genetic interaction; ISO sequence orthology

Genes annotated directly (4):
- Laptm5 (lysosomal-associated protein transmembrane 5): involved in, IEA; ISO
- Atp6v0c (ATPase, H+ transporting, lysosomal V0 subunit C): involved in, ISO
- Trem2 (triggering receptor expressed on myeloid cells 2): involved in, IGI with UniProtKB:P05067, UniProtKB:P49768 (occurs in microglial cell) PMID:28802038
- Atg5 (autophagy related 5): acts upstream of or within, ISO
